Organism: Mus musculus
Source: Enrichr library Allen Brain Atlas
Set type: genes expressed above or below the brain average in a brain structure
Resource: http://www.brain-map.org/

Up-regulated or higher (301):
C3ORF62, Pde12, Pld1, Ankrd60, Osm, C3ORF20, Mreg, Lif, Stk31, Rnf152, Hat1, Otoa, Sox11, Plekhn1, Odf1, Cox11, Tmem80, Zdhhc3, Rasip1, R3hdml, Tas2r146-ps1, Tfdp2, KIAA1919, Gmnn, Cgrrf1,
Eci2, SAA2-SAA4, Folr1, Fgfrl1, Krt73, Rnase11, Gsdmd, Lrrc3c, Naf1, Adam32, Spr, Tsen15, Pgls, Il12rb1, Fbxo5, Fgl1, Fdxr, Bmp10, Rhof, Hmgxb4, S100a13, Naalad2, Scgb3a1, Sfrp1, Mafk,
Cdc25a, Acot4, Tgm5, Pigh, Otop2, Zc3h12c, Gsc, Smyd4, Fbxl8, Senp5, Mrps9, Fbn1, Gjb3, Anxa9, C9ORF173, Mad1l1, Krt5, Lsm3, Il7, Saxo6, Xaf1, Atm, Chst3, Tmem232, Pemt,
Gpr157, Or51e1, Tent5d, C17ORF97, Gas2, Polm, Tmem207, Guca2a, Myo5c, Dis3, Tcirg1, Slc22a15, Cpvl, Tal2, Dmxl1, Cldn14, Fermt3, Nod1, Tnni1, Tmem71, Pax8, Armc2, Cables2, Kcnd1, Wdr59,
OR7C1, Ppig, Eya4, CST9L, Trex2, C8ORF82, Or51s1, Npb, Itga9, Trmu, Drd5, Gpr119, Gart, Fes, Rgp1, Nccrp1, Sall4, C5ar1, Epas1, Fam161a, Irak1bp1, Exoc3l, Tmem169, Lrrc26, Slc28a3,
Lyzl6, Cdkl1, Trpv4, Prss58, Qrfpr, P2ry2, Ino80d, Acaa2, SLCO1B3, Steap1, Rpp14, Abca4, Mrps11, Tgm6, Ccdc38, Siglec1, Hibch, Nrl, Adam7, Fkbp7, Pjvk, Bcas1, Gpr174, Ncr1, Dusp28,
Nipal1, Col4a6, ZNF566, Thnsl1, Lrr1, Trim40, Nfkbid, Itgb1bp2, Kcnj1, Rbak, Fancm, Vwa2, Tsen54, Shisal2b, Fbxo40, Hoxc4, ZNF454, Nek9, Mmp2, Zcwpw2, Dnajc19, Esrrg, Phpt1, Cep70, Tyms,
Helq, Pkn3, C9ORF50, Alg14, Zfp511, Nat2, Ooep, Itpr2, Cmc1, TP53BP2, Nup42, C1ORF158, Dram2, Cc2d1b, Nrg3, Ttk, Bcl2, Mxra8, Nipbl, Elmod2, Arhgap29, Pkp1, Scp2, Cdh3, Ddx52,
Adamts3, Gucy2d, Zmat1, Fbxw10, Btnl9, Mgmt, Kcnj13, Kcnrg, Slc7a7, Cd151, Acacb, Renbp, Lipe, Plcd4, Cldn2, Parp2, Gpr183, Plekhg4, Prox2, Smad6, Tekt5, Bcl2a1a, Uaca, Jmy, Hnf1a,
Nfyc, Mbnl1, Lrrc52, Slc2a9, Colec10, Ube2r2, H2az2, Tet3, Eif2a, B9d1, Fbxo24, Hmx1, C16ORF72, Ccdc121, SIGLEC8, Lpcat2, Aanat, Rad1, Carns1, Ptger1, TAS2R1, Ghrh, Mrpl10, C4ORF47, Nid2,
Ezr, Scarf2, Sftpc, Col14a1, Spag4, Ocel1, Epc1, LOC81691, Or13g1, Otx2, Osbpl7, Slc6a16, Foxr1, Lgals3bp, Il1a, Trpv6, Hccs, Atf1, Gimap1-gimap5, Atg2a, C4ORF51, Slc22a8, Taf5, Ddx51, Unc5cl,
Trim72, Itgax, Qtrt2, Dcaf15, Batf, Six6, Lyz1, Adamts5, Adamts1, Bpifc, Gen1, Lsp1, S1pr2, Brs3, Ndp, Ccdc68, Gja3, Nudt7, Cep290, Phox2b, Asb17, Glud1, Cxxc4, Mto1, Sgcg, Ccdc42

Down-regulated or lower (300):
Agap2 Ahctf1 Aknad1 Akr1b10 Ankrd44 Anks1b Anks4b Ap3b1 Ap3m2 Api5 Arid1b Arid3b Armc5 Astn1 Atg13 Atp11b B3galnt1 Bcap29 Bex4 C11ORF91 C12ORF10 C20ORF141 C4ORF29 C6ORF141 C6ORF62
Ca4 Cacna1e Camk2b Casp2 Cbx7 Ccdc116 Ccdc28a Ccnd1 Cdh11 Cdh8 Cdk20 Cdk5 Cenpm Chd1l Chd3 Chd5 Chodl Cnot6l Cnpy4 Col25a1 Commd10 Cpne5 Cpne7 Cpsf7 Crhbp
Crip1 Cryl1 Csmd3 Csnk1e Ctsa Ctxn1 Cxcl13 Cyb5r4 Cyc1 Cyp17a1 Cyp46a1 Dab1 Dagla Dapk1 Dcaf12 Dcaf7 Dcdc5 Dctn4 Dctn6 Dgkg Dlx6 Dmbt1 Dnajc4 Drd1 Dsg4
Dync1li1 Eef1b2 Eif2b2 Eif2s1 Enox1 Erc2 Ero1a Erp44 Evc Exoc3 Exoc6 Ext2 Fah Fam53c Fam76a Fancb Farp2 Fbxl16 Fbxl19 Fbxo25 Fbxw4 Ferry3 Flrt3 Foxf2 Foxj2
Ftsj3 Fxr2 Fyn Gap43 Garnl3 Gemin4 Gnao1 Gng4 Gpr83 Gps1 Grik5 Grip1 Grm7 Gtf2a1 Ngb Hddc3 Herc1 Hnrnpu Hook1 Hpcal4 Hspa2 Ift38 Igsf8 Il10rb Il1rapl1
Irf7 Jph4 Kansl1 Kcnb1 Kcng3 Kcnq5 Kcnt2 KIAA1467 Kremen2 Kri1 Lama4 Lcn6 Lipc Llgl2 LOC728392 Lratd1 Lrfn5 Lrrc3b Lrrc8d Lrriq4 Lrrtm1 Ltk Macroh2a1 Mageb16 Man1a2
Mansc1 Maob Matn4 Mbd6 Mcfd2 Micos10 Mid1 Mis12 Mmp17 Mn1 Mtif2 Mtmr10 Mttp Myt1l Naa35 Nck2 Ncoa3 Nedd4l Nedd8 Nek7 Nell2 Nktr Nlgn2 Nlgn3 Nos3
Npepps Nsf Nt5dc3 Nucb2 Nucks1 Nupr1 Nxph3 Oaf OR13C8 Osbpl3 Osgep Pacsin1 Pamr1 Pank1 Parp8 Pcbp4 Pcdh18 Pcdhga12 Pcsk1 Pde3b Pdzd4 Peli1 Pkm Plod2 Pnma2
Pnrc2 Poglut2 Ppef2 Pprc1 Prkg2 Prpf38b Prr12 Prr14 Prr9 Prrc1 Prrc2b Psmd3 Psme1 Ptgs2 Ptpru Ralyl Ramp1 Rasal1 Rbbp9 Retreg2 Rflnb Rfx3 Rgma Rgs8 Rhbdl1
Rps21 Rps3 Rtn4rl1 Sar1a Scn2a Scn3b Sdccag8 Selenok Selenow Senp2 Sergef Sgsm2 Sh3yl1 Shc2 Slc12a7 Gda Slc25a35 Slc25a38 Slc2a13 Slc2a4 Slc33a2 Slc36a2 Slc4a1ap Slc6a7 Sltm
Snrnp70 Snx33 Spats2 Spryd3 Srpx2 Srsf3 Ssbp4 Stx1a Stx5a Syn2 Syngap1 Taf12 Tapbpl Tecpr1 Tecta Tef Tent5b Tfap2c Tfap2d Tmbim6 Tmeff2 Tmem183a Tmem79 Tnfaip8l3 Tollip
Tpm3 Trip13 Tspan10 Twf2 Txndc12 Ube2h Ube2k Ugt2a2 Unc5d Usp4 Utp15 Utp18 Vamp4 Vmac Vps11 Vps33a Wrnip1 Wwp2 Yipf5 Zbtb8b Zfp207 Zfp354a Zic4 Zmynd8 ZNF644

Set: r5 part of spinal vestibular nucleus
